15231654-Table3
Homo sapiens, Harmonizome dataset GeneSigDB Published Gene Signatures

Study: PMID:15231654
Link: http://genesigdb.org/genesigdb/signaturedetail.jsp?signatureId=15231654-Table3
Set type: PubMedID
Association: gene-PubMedID associations by PubMedID of publication reporting gene signature
Measurement: association by data aggregation

Genes (19):
ANXA4, CCND1, CCND3, CDKN1B, CFL1, CXCL12, DCN, EGR1, EIF4G3, ENO2, FOS, GJA1, ITGA6, JUN, LOX, PLOD2, PTN, STC1, TIMP3
